# co-transcriptional mRNA 3'-end processing, cleavage and polyadenylation pathway

Organism: Candidozyma auris
Source: Gene Ontology annotations
Aspect: biological process
Evidence codes: IEA electronic annotation

Any process involved in transcription termination-coupled 3' processing of RNA polymerase II mRNA transcripts by the 3' end cleavage and addition of a poly(A) tail.

Genes annotated directly: acts upstream of or within, IEA (4):
- B9J08_004621
- B9J08_000025
- B9J08_005301
- B9J08_001188

Identifier: GO:0180010
Synonyms: cotranscriptional 3' processing of RNA polymerase II mRNA transcripts
Parent terms: is a mRNA 3'-end processing; is a co-transcriptional RNA 3'-end processing, cleavage and polyadenylation pathway
